Fc-epsilon receptor I complex
Homo sapiens, Gene Ontology annotations

A protein complex composed of an Fc-epsilon RI alpha chain and an Fc-epsilon RI gamma chain dimer with or without an Fc-episilon RI beta chain and additional signaling components. The complex functions primarily as an activating receptor for IgE.

Identifier: GO:0032998
Synonyms: FceRI complex
Parent terms: is a Fc receptor complex
Aspect: cellular component
Evidence codes: IBA biological aspect of ancestor; IDA direct assay; IEA electronic annotation

Genes annotated directly (3):
- FCER1G (Fc epsilon receptor Ig): part of, IEA; IBA
- LILRA4 (leukocyte immunoglobulin like receptor A4): part of, IDA PMID:16735691
- MS4A2 (membrane spanning 4-domains A2): part of, IBA; IEA
